Abnormal nostril morphology
Homo sapiens, Human Phenotype Ontology gene annotations

Abnormality of the nostril.

Identifier: HP:0005288
Synonyms: Abnormal naris morphology; Abnormality of the nares; Abnormality of the nostrils; Anomaly of the nares
Parent terms: is a Abnormal nasal morphology
Child terms with annotated genes: Anteverted nares (509); Enlarged naris (6); Single naris (23); Narrow naris (10); Absent nares (3)
Further genes annotated only to more specific terms: 522

Genes with this phenotype in their diseases (5):
- WAC (WW domain containing adaptor with coiled-coil): Facial dysmorphism-developmental delay-behavioral abnormalities syndrome due to WAC point mutation (ORPHA:466950, occasional)
- LEMD3 (LEM domain containing 3): 12q14 microdeletion syndrome (ORPHA:94063, occasional)
- SPART (spartin): Autosomal recessive spastic paraplegia type 20 (ORPHA:101000, occasional)
- UBR1 (ubiquitin protein ligase E3 component n-recognin 1): Johanson-Blizzard syndrome (ORPHA:2315, occasional)
- HMGA2 (high mobility group AT-hook 2): 12q14 microdeletion syndrome (ORPHA:94063, occasional)
